# Bamipine H1-Antihistamine Action

Organism: Homo sapiens
Source: SMPDB, Enrichment Map gene sets

Genes (8):
- GNAQ (G protein subunit alpha q)
- GNB1 (G protein subunit beta 1)
- GNG2 (G protein subunit gamma 2)
- HRH1 (histamine receptor H1)
- ITPR1 (inositol 1,4,5-trisphosphate receptor type 1)
- NFKB1 (nuclear factor kappa B subunit 1)
- PLCB1 (phospholipase C beta 1)
- PRKCB (protein kinase C beta)

Identifier: SMP0062882
